Organism: Mus musculus
Source: Mouse Genome Informatics, Mammalian Phenotype annotations of single-gene genotypes

Genes whose perturbation gives this phenotype (2):
- Cd19 (CD19 antigen): Cd19<tm1Tft>/Cd19<tm1Tft> PMID:18467694
- Ifng (interferon gamma): Ifng<tm1Ts>/Ifng<tm1Ts> PMID:9109438

Phenotype: decreased anti-double stranded DNA antibody level
reduced level of antibodies to double stranded DNA present in the sera
Identifier: MP:0004798
Synonyms: reduced anti-double stranded DNA antibody level
Parent terms: is a decreased anti-nuclear antigen antibody level
